Set: Chromosome 7 trisomy mosaic
Species: Homo sapiens
Database: Enrichr library Rare Diseases AutoRIF Gene Lists
Set type: genes associated with a disease
Resource: https://amp.pharm.mssm.edu/geneshot/

Genes (26):
- AFP (alpha fetoprotein)
- CBL (Cbl proto-oncogene)
- CPM (carboxypeptidase M)
- EN2 (engrailed homeobox 2)
- FAM20C (FAM20C golgi associated secretory pathway kinase)
- FNTA (farnesyltransferase, CAAX box, subunit alpha)
- GOLGA7 (golgin A7)
- GRB10 (growth factor receptor bound protein 10)
- HP (haptoglobin)
- IKBKB (inhibitor of nuclear factor kappa B kinase subunit beta)
- KRAS (KRas proto-oncogene, GTPase)
- MEST (mesoderm specific transcript)
- MKI67 (marker of proliferation Ki-67)
- MOS (MOS proto-oncogene, serine/threonine kinase)
- MSN (moesin)
- NF1 (neurofibromin 1)
- NRAS (NRAS proto-oncogene, GTPase)
- PCNA (proliferating cell nuclear antigen)
- PTER (phosphotriesterase related)
- PTPN11 (protein tyrosine phosphatase non-receptor type 11)
- SAR1B (secretion associated Ras related GTPase 1B)
- SHH (sonic hedgehog signaling molecule)
- SNRPN (small nuclear ribonucleoprotein polypeptide N)
- SRC (SRC proto-oncogene, non-receptor tyrosine kinase)
- UBC (ubiquitin C)
- UBE2V2 (ubiquitin conjugating enzyme E2 V2)
